microRNA set: NONHSAG015896
Species: Homo sapiens
Database: miEAA, NPInter mature

microRNAs (64):
hsa-miR-141-3p, hsa-miR-378f, hsa-miR-200c-3p, hsa-miR-519d-3p, hsa-miR-93-3p, hsa-miR-301b-3p, hsa-miR-369-3p, hsa-miR-200b-5p, hsa-miR-300, hsa-miR-134-5p, hsa-miR-378e, hsa-miR-185-3p, hsa-miR-433-3p, hsa-miR-449b-3p, hsa-miR-454-3p, hsa-miR-378b, hsa-miR-200a-5p, hsa-miR-1197, hsa-miR-29b-2-5p, hsa-miR-34c-5p, hsa-miR-129-5p, hsa-miR-219a-5p, hsa-miR-130a-3p, hsa-miR-5195-3p, hsa-miR-4295,
hsa-miR-4306, hsa-miR-4644, hsa-miR-20b-3p, hsa-miR-363-5p, hsa-miR-410-3p, hsa-miR-485-3p, hsa-miR-106a-3p, hsa-miR-6884-5p, hsa-miR-526b-3p, hsa-miR-452-3p, hsa-miR-299-3p, hsa-miR-19b-1-5p, hsa-miR-29a-5p, hsa-miR-422a, hsa-miR-493-5p, hsa-miR-3118, hsa-miR-449a, hsa-miR-381-3p, hsa-miR-301a-3p, hsa-miR-4676-3p, hsa-miR-106b-3p, hsa-miR-340-5p, hsa-miR-378h, hsa-miR-190a-5p, hsa-miR-34a-3p,
hsa-miR-378c, hsa-miR-4782-5p, hsa-miR-378i, hsa-miR-142-3p, hsa-miR-378d, hsa-miR-186-3p, hsa-miR-892c-3p, hsa-miR-378a-5p, hsa-miR-5590-3p, hsa-miR-384, hsa-miR-429, hsa-miR-520d-5p, hsa-miR-3666, hsa-miR-130b-3p
